Organism: Homo sapiens
Source: Harmonizome dataset DGIdb Drug Targets 2026
Set type: drug
Association: protein-drug associations by data aggregation and curation
Measurement: association by data aggregation

Genes (1):
FEN1

Gene set: DEMECLOCYCLINE
Tetracycline which lacks the methyl substituent at position 7 and in which the hydrogen para- to the phenolic hydroxy group is substituted by chlorine. Like tetracycline, it is an antibiotic, but being excreted more slowly, effective blood levels are maintained for longer. It is used (mainly as the hydrochloride) for the treatment of Lyme disease, acne and bronchitis, as well as for hyponatraemia (low blood sodium concentration) due to the syndrome of inappropriate antidiuretic hormone (SIADH) where fluid restriction alone has been ineffective. (Chemical Entities of Biological Interest Ontology, CHEBI_4392)
Link: https://dgidb.org/results?searchType=drug&searchTerms=DEMECLOCYCLINE
